GOMF_TRANSCRIPTION_FACTOR_BINDING
Mus musculus, MSigDB 2026.2.Mm, GO molecular function

transcription factor binding

Exact source: GO:0008134

Members (654):
Actb, Actn4, Add1, Ahr, Aip, Akap8, Ankrd1, Ankrd2, Ankrd42, Anxa4, Apbb1, Apex1, Ar, Arap1, Arid1a, Arid5a, Arnt, Arnt2, Arrb1, Asah1, Ascl1, Ascl2, Ascl5, Asxl1, Atf2,
Atf4, Atf7, Atoh8, Atxn3, Baiap2, Bbs1, Bbs10, Bbs2, Bbs4, Bbs5, Bbs7, Bcas3, Bcl10, Bcl11a, Bcl2, Bcl3, Bcl6, Bcor, Bex1, Bex2, Bhlhe40, Bhlhe41, Bmal1, Brd8, Brf1,
Brf2, Brms1, Bsn, Btaf1, Bud31, C1d, Calr, Cand1, Cand2, Cbx3, Cbx5, Ccdc62, Ccnt1, Ccnt2, Cd34, Cdc37, Cdc5l, Cdc5lrt8, Cdc5lrt9, Cdk5rap3, Cdk9, Cdkn2a, Cdkn2b, Cebpa, Cebpb,
Cebpg, Cenpf, Cggbp1, Chchd2, Chd4, Chd6, Ciita, Cit, Cited2, Cnot1, Cnot2, Cnot7, Commd6, Commd7, Commd8, Cpne1, Creb1, Creb3, Crebbp, Crkl, Crtc1, Crtc2, Crtc3, Crx, Cry1,
Cry2, Csnk2b, Csprs, Csrp3, Ctbp1, Ctbp2, Ctcf, Ctdp1, Ctnnb1, Ctnnbip1, Cxxc5, Dact1, Dact2, Dapk3, Daxx, Dazap2, Dcaf1, Dcaf13, Ddit3, Ddx20, Ddx3x, Ddx5, Ddx54, Dgkq, Dhrs7b,
Dhx33, Dhx9, Dll1, Dmap1, Dnaaf4, Dnaja1, Dnaja3, Dnmt1, Dnmt3a, Dot1l, Dr1, Drap1, Dtx3l, Dusp26, E2f1, E4f1, Ebf4, Edf1, Eed, Eef1d, Egr2, Ehmt1, Ehmt2, Eif4e, Elk1,
Elob, Elobl, Eloc, Eno1, Eomes, Ep300, Epas1, Ercc1, Ercc4, Esr1, Esrrb, Ets1, Ets2, Exosc9, Ezh2, Faf1, Fam220a, Fam89b, Fbl, Fbp1, Fhl2, Figla, Fiz1, Fkbp4, Flna,
Flt3, Flywch1, Fos, Foxa1, Foxa2, Foxc1, Foxf2, Foxh1, Foxl2, Foxo1, Foxo3, Foxo4, Foxp1, Foxp2, Foxp3, Fus, Gabarapl1, Gata1, Gata2, Gata3, Gata4, Gata6, Gbx2, Gfi1b, Gm42742,
Gmnn, Grhl1, Grhl2, Grm1, Gsc, Gsk3b, Gtf2a1, Gtf2a2, Gtf2b, Gtf2e2, Gtf2f1, Gtf2h1, Gtf2i, Hand1, Hand2, Hcfc1, Hcls1, Hdac1, Hdac11, Hdac2, Hdac3, Hdac4, Hdac5, Hdac6, Hdac7,
Hdac8, Hdac9, Hdgf, Hes1, Hes6, Hey1, Hey2, Hhex, Hif1a, Hif1an, Hipk2, Hira, Hmga1, Hmga2, Hmgb1, Hmgb2, Hnf1a, Hnf1b, Hnf4a, Hnrnpf, Hnrnpu, Hoxa7, Hoxc13, Hr, Hsd17b10,
Hsf1, Hspa1a, Hspa1b, Hspa4, Hspb1, Icmt, Id2, Id3, Id4, Ifi27, Ifrd1, Ighmbp2, Ikzf4, Ints13, Ipo13, Irx5, Isl1, Jarid2, Jun, Jund, Jup, Kat2a, Kat2b, Kat5, Kat6a,
Kat8, Kdm1a, Kdm3a, Kdm4c, Kdm5c, Kdm5d, Keap1, Klf1, Klf4, Klf5, Kmt2a, Kpna2, Lats1, Lcor, Ldb1, Lef1, Lhx3, Lmo2, Lmo4, Lpin1, Lrif1, Lrp2, Lyar, Mad2l2, Magea2,
Magea4, Magea5, Magea9, Map3k10, Map3k7, Mapk14, Mapk3, Mavs, Max, Mdfi, Mdfic, Mecr, Med1, Med12, Med13, Med16, Med17, Med24, Med25, Med30, Med4, Med6, Mef2a, Mef2c, Mef2d,
Meis2, Mettl23, Mixl1, Mkks, Mkx, Mlx, Mlxipl, Mms19, Mos, Mta1, Mta2, Mtdh, Mtf2, Mtor, Myc, Myocd, Myod1, Naaa, Naca, Nanog, Nbn, Ncapg2, Ncoa1, Ncoa2, Ncoa3,
Ncoa6, Ncoa7, Ncor1, Ncor2, Nek6, Neurod1, Nfatc1, Nfe2l2, Nfia, Nfkb1, Nfkbia, Nfkbid, Nfya, Nfyb, Nhlh2, Nif3l1, Nkx2-1, Nkx2-5, Nkx3-1, Nlk, Nlrp3, Noc2l, Nolc1, Nop58, Nos1,
Notch2, Npm1, Nr0b1, Nr0b2, Nr1d1, Nr1h2, Nr1h3, Nr1h4, Nr1i2, Nr3c1, Nr3c2, Nr4a1, Nr4a2, Nr4a3, Nr5a1, Nr5a2, Nrbf2, Nrip1, Nsd1, Nucks1, Nup62, Optn, Padi2, Park7, Parp1,
Parp10, Parp9, Pax3, Pax6, Pbx1, Pbx2, Pbxip1, Pclo, Pcna, Pdcd11, Pdx1, Per1, Per2, Per3, Pgr, Phf1, Phf12, Pias1, Pias2, Pik3r1, Pitx1, Pitx2, Pkn1, Polr1e, Pou1f1,
Pou4f1, Pou5f1, Ppara, Ppard, Pparg, Ppargc1a, Ppargc1b, Ppid, Pramel13, Prdm13, Prdm16, Prdm5, Prkcb, Prkdc, Prmt2, Prox1, Prpf6, Prrx1, Psip1, Psma6, Psmc1, Psmc2, Psmc3ip, Psmc5, Psmd10,
Psmd9, Ptma, Ptpn2, Ptprt, Pura, Purb, Rad21, Rad23b, Rara, Rarb, Rarg, Rb1, Rbbp8, Rbfox2, Rbpj, Rbx1, Rela, Rest, Rfc1, Rfx5, Rnf14, Rnf25, Rnf4, Rnf6, Rora,
Rorc, Rpl23, Rps3, Rps6ka1, Runx1, Runx1t1, Runx2, Runx3, Ruvbl1, Ruvbl2, Rxra, Rxrb, Sall1, Sall4, Satb1, Scx, Sdr16c5, Setd1a, Setd3, Setd6, Sik1, Sin3a, Sirt1, Sirt2, Six1,
Six2, Six3, Ski, Slc30a9, Smad2, Smad3, Smad4, Smarca1, Smarca4, Smarcb1, Smarcd3, Smarce1, Snw1, Sost, Sox10, Sox17, Sox2, Sox8, Sox9, Sp1, Sp100, Sp3, Spen, Spi1, Spop,
Srarp, Src, Srebf1, Srf, Sri, Sry, Stat1, Stat3, Stat5a, Stat5b, Stat6, Sting1, Stk36, Stk4, Strn, Sumo2, Suz12, Syvn1, T, Tacc1, Tacc2, Tada3, Taf1, Taf10, Taf11,
Taf12, Taf13, Taf4, Taf4b, Taf6, Taf7, Taf9, Tal1, Tbk1, Tbp, Tbx18, Tbx2, Tbx20, Tbx3, Tbx5, Tbx6, Tcerg1, Tcf12, Tcf15, Tcf21, Tcf23, Tcf3, Tcf4, Tcf7l2, Tcp10a,
Tcp10b, Tcp10c, Tdg, Tead2, Tead3, Tert, Tfam, Tfdp1, Tgfb1i1, Thap7, Thra, Thrap3, Thrb, Tle1, Tle4, Tmf1, Tob2, Tox2, Tpt1, Trappc2, Trerf1, Trib1, Trib2, Trim11, Trim24,
Trim6, Trim68, Trip12, Trip4, Trp53, Trp53bp1, Trp53bp2, Trp73, Tsc22d3, Ttc8, Twist1, Txlng, Uba3, Ube2i, Ubxn7, Uhrf2, Uimc1, Usf1, Usf2, Usp11, Utf1, Vdr, Vgll4, Vhl, Wbp2,
Wfs1, Wipi1, Wiz, Wwp2, Xbp1, Xpc, Xpo1, Yap1, Yeats2, Ywhah, Ywhaz, Yy1, Zbtb16, Zbtb17, Zbtb43, Zbtb49, Zbtb7a, Zbtb8a, Zfp366, Zfp473, Zfp516, Zfp568, Zfp618, Zfp644, Zfp653,
Zfp703, Zfpm1, Zfpm2, Znhit6
